GO term: cell wall biogenesis
Species: Aspergillus nidulans FGSC A4
Database: Gene Ontology annotations
Description: A cellular process that results in the biosynthesis of constituent macromolecules, assembly, and arrangement of constituent parts of a cell wall. Includes biosynthesis of constituent macromolecules, such as proteins and polysaccharides, and those macromolecular modifications that are involved in synthesis or assembly of the cellular component. A cell wall is the rigid or semi-rigid envelope lying outside the cell membrane of plant, fungal and most prokaryotic cells, maintaining their shape and protecting them from osmotic lysis.
Identifier: GO:0042546
Parent terms: is a cellular component biogenesis; is a cell wall organization or biogenesis
Child terms with annotated genes: fungal-type cell wall biogenesis (27); cell wall macromolecule biosynthetic process (16); spore wall biogenesis (10); cell wall assembly (10)
Aspect: biological process
Evidence codes: IEA electronic annotation

Genes annotated directly (3):
- ANIA_05818 (putative beta-1,6-glucan biosynthesis protein (Knh1)): involved in, IEA
- ANIA_08846 (SMI1/KNR4 family protein): involved in, IEA
- mpg1: involved in, IEA

Further genes annotated to more specific terms (33):
- acnA
- ags1 (alpha-1,3-glucan synthase agsB)
- ags2 (alpha-1,3-glucan synthase agsA)
- ANIA_00393 (putative mannan endo-1,6-alpha-mannosidase dfgC)
- ANIA_00673 (actin-related protein 2)
- ANIA_01332 (protein exgA)
- ANIA_02706 (putative cytochrome CYP56B1)
- ANIA_02707 (uncharacterized protein)
- ANIA_03049 (putative mannan endo-1,6-alpha-mannosidase dfgD)
- ANIA_03112 (protein ugmA)
- ANIA_03729 (1,3-beta-D-glucan synthase)
- ANIA_03730 (1,3-beta-glucanosyltransferase gelC)
- ANIA_04248 (EI24 domain-containing protein)
- ANIA_04636 (EI24 domain-containing protein)
- ANIA_05656 (MFS transporter)
- ANIA_06571 (alpha-mannosyltransferase)
- ANIA_06857 (alpha-mannosyltransferase)
- ANIA_07511 (1,3-beta-glucanosyltransferase gelE)
- ANIA_07562 (putative alpha-1,6-mannosyltransferase subunit)
- ANIA_08421 (putative mannan endo-1,6-alpha-mannosidase dfgB)
- ANIA_08947 (protein exgE)
- ANIA_10345 (glycoside hydrolase family 76 protein)
- ANIA_11152 (glycoside hydrolase family 72 protein)
- cwh41 (mannosyl-oligosaccharide glucosidase)
- dewA (hydrophobin dewA)
- exg1 (glucan 1,3-beta-glucosidase exgC)
- exgB
- gel1 (1,3-beta-glucanosyltransferase gel1)
- gel2 (1,3-beta-glucanosyltransferase gel2)
- manA
- pkcA (protein kinase C pkcA)
- rodA (hydrophobin rodA)
- wetA (developmental regulatory protein WetA)
